Regulator: Pias3 (protein inhibitor of activated STAT 3)
Species: Mus musculus
Database: RegNetwork

Targets (14):
- Gfi1 (growth factor independent 1 transcription repressor)
- Irf1 (interferon regulatory factor 1)
- Max (Max protein)
- Mitf (melanogenesis associated transcription factor)
- Myc (Myc proto-oncogene, bHLH transcription factor)
- Rela (Rela proto-oncogene, NFKB subunit)
- Stat1 (signal transducer and activator of transcription 1)
- Stat2 (signal transducer and activator of transcription 2)
- Stat3 (signal transducer and activator of transcription 3)
- Stat4 (signal transducer and activator of transcription 4)
- Stat5a (signal transducer and activator of transcription 5A)
- Stat5b (signal transducer and activator of transcription 5B)
- Stat6 (signal transducer and activator of transcription 6)
- Tbp (TATA box binding protein)
